Organism: Homo sapiens
Source: Enrichr library Jensen DISEASES Curated 2025
Set type: genes associated with a disease
Resource: http://diseases.jensenlab.org/

Genes (11):
AADAC, ALK, BARD1, ERBB2, KIF1B, LMO1, MYCN, PHOX2B, RB1, SMARCA4, SMARCB1

Set: NERVOUS SYSTEM CANCER
